GO term: pseudopodium membrane
Species: Homo sapiens
Database: Gene Ontology annotations
Description: The portion of the plasma membrane surrounding a pseudopodium.
Identifier: GO:0031260
Parent terms: is a cell projection membrane; part of pseudopodium
Aspect: cellular component
Evidence codes: IEA electronic annotation

Genes annotated directly (1):
- RAB25 (RAB25, member RAS oncogene family): located in, IEA
